microRNA set: GO0008047 enzyme activator activity
Species: Homo sapiens
Database: miEAA, miRWalk GO mature

microRNAs (83):
hsa-miR-1-3p hsa-miR-96-5p hsa-miR-19b-3p hsa-miR-30a-5p hsa-miR-615-3p hsa-miR-135a-5p hsa-let-7b-5p hsa-miR-31-5p hsa-miR-19a-3p hsa-miR-125b-5p hsa-miR-98-5p hsa-miR-519c-3p hsa-miR-145-5p hsa-miR-26b-5p hsa-miR-149-5p hsa-miR-16-5p hsa-miR-519d-3p hsa-miR-331-3p hsa-miR-941 hsa-miR-30b-5p hsa-miR-199a-5p hsa-miR-32-5p hsa-miR-130b-3p hsa-miR-125a-5p hsa-miR-503-5p
hsa-miR-124-3p hsa-miR-222-3p hsa-miR-93-5p hsa-miR-1296-5p hsa-miR-484 hsa-miR-7-5p hsa-let-7e-5p hsa-miR-24-3p hsa-miR-193b-3p hsa-miR-324-3p hsa-miR-151a-3p hsa-miR-132-3p hsa-miR-744-5p hsa-miR-28-3p hsa-miR-26a-5p hsa-miR-34a-5p hsa-miR-20a-5p hsa-miR-330-5p hsa-miR-339-5p hsa-miR-21-5p hsa-miR-99a-5p hsa-miR-181a-5p hsa-miR-1303 hsa-miR-29c-3p hsa-miR-335-5p
hsa-miR-17-5p hsa-miR-1226-3p hsa-miR-191-5p hsa-miR-320a-3p hsa-miR-215-5p hsa-miR-133a-3p hsa-miR-146b-5p hsa-miR-340-3p hsa-miR-100-5p hsa-miR-130a-3p hsa-miR-23b-3p hsa-miR-155-5p hsa-miR-196a-5p hsa-miR-1229-3p hsa-miR-205-5p hsa-miR-340-5p hsa-miR-455-5p hsa-miR-342-3p hsa-miR-92a-3p hsa-miR-186-5p hsa-miR-3187-3p hsa-miR-30d-5p hsa-miR-375-3p hsa-miR-93-3p hsa-mir-31
hsa-miR-502-3p hsa-miR-671-5p hsa-miR-29b-3p hsa-miR-23a-3p hsa-miR-33a-5p hsa-let-7a-5p hsa-miR-192-5p hsa-miR-769-5p
